C6
Homo sapiens, miEAA, miRTarBase mature

microRNAs (18):
hsa-miR-30e-3p hsa-miR-3200-5p hsa-miR-4310 hsa-miR-5196-3p hsa-miR-4291 hsa-miR-30a-3p hsa-miR-660-3p hsa-miR-30d-3p hsa-miR-7157-5p hsa-miR-6800-5p hsa-miR-6511b-3p hsa-miR-5193 hsa-miR-6865-3p hsa-miR-362-3p hsa-miR-6511a-3p hsa-miR-329-3p hsa-miR-8485 hsa-miR-4539
